Cell type: Cancer stem cell, Blood, Gastric Cancer
Species: Homo sapiens
Database: CellMarker 2.0
Papers: Germline polymorphisms in genes involved in the CD44 signaling pathway are associated with clinical outcome in localized gastric adenocarcinoma. International journal of cancer 2010 (PMID 21105049) | Circulating tumor cells expressing cancer stem cell marker CD44 as a diagnostic biomarker in patients with gastric cancer. Oncology letters 2017 (PMID 28123556)
Tissue: Blood
Condition: Gastric Cancer

Marker genes (1):
- CD44 (CD44 molecule (IN blood group)): experiment (PMID 21105049, 28123556)
